MP_ABNORMAL_POLAR_BODY_EXTRUSION
Mus musculus, MSigDB 2026.2.Mm, Mammalian Phenotype Ontology

any anomaly in the cell cycle process in which two small cells are generated, as byproducts destined to degenerate, as a result of the first and second meiotic divisions of a primary oocyte during its development to a mature ovum

Exact source: MP:0014442

Members (9):
Fmn2, Hormad1, Cenpv, Clspn, Zar1, Vrk1, Meikin, Zar1l, Lsm14b
